# Mylk

Organism: Mus musculus
Source: miEAA, miRTarBase mature

microRNAs (8):
mmu-miR-329-3p, mmu-miR-362-3p, mmu-miR-466f-3p, mmu-miR-466i-3p, mmu-miR-466m-3p, mmu-miR-466o-3p, mmu-miR-466q, mmu-miR-5113
